Gene list: MP_INCREASED_MUSCLE_CELL_GLUCOSE_UPTAKE
Species: Mus musculus
Database: MSigDB 2026.2.Mm, Mammalian Phenotype Ontology
Description: increased ability of muscle cells to take in glucose
Exact source: MP:0030021

Members (29):
Fabp3, Cebpb, Ank2, Kcna3, Plin5, Lmbrd1, Prkca, Pik3r1, Tnks, Epm2a, Gatm, Tbc1d4, Gnas, Crtc3, Thrb, Prkaa2, Nr1h2, Ppp1r3c, Degs1, Ppara, Rarres2, Abcc9, Abhd6, Txnip, Cd36,
Cbl, Inpp5k, Prkab2, Slc13a5
